# Papilloma, Squamous Cell

Organism: Homo sapiens
Source: Enrichr library DisGeNET
Set type: genes associated with a disease
Resource: https://www.disgenet.org

Genes (18):
- CCND1 (cyclin D1)
- CDKN1A (cyclin dependent kinase inhibitor 1A)
- EGFR (epidermal growth factor receptor)
- ERBB2 (erb-b2 receptor tyrosine kinase 2)
- HRAS (HRas proto-oncogene, GTPase)
- IHH (Indian hedgehog signaling molecule)
- KRT14 (keratin 14)
- KRT15 (keratin 15)
- MIB1 (MIB E3 ubiquitin protein ligase 1)
- MKI67 (marker of proliferation Ki-67)
- NQO1 (NAD(P)H quinone dehydrogenase 1)
- ODC1 (ornithine decarboxylase 1)
- PTGS2 (prostaglandin-endoperoxide synthase 2)
- SOD2 (superoxide dismutase 2)
- SPRR1A (small proline rich protein 1A)
- TGFA (transforming growth factor alpha)
- TGFB1 (transforming growth factor beta 1)
- TP53 (tumor protein p53)
